GO term: spindle elongation
Species: Dictyostelium discoideum
Database: Gene Ontology annotations
Description: The cell cycle process in which the distance is lengthened between poles of the spindle.
Identifier: GO:0051231
Parent terms: is a microtubule-based process; is a cell cycle process; part of spindle organization; part of nuclear chromosome segregation
Child terms with annotated genes: mitotic spindle elongation (3)
Aspect: biological process
Evidence codes: IBA biological aspect of ancestor; IMP mutant phenotype

Genes annotated directly (1):
- kif13 (kinesin family member 13): acts upstream of or within, IMP PMID:18712789 | involved in, IBA

Further genes annotated to more specific terms (3):
- DDB_G0280249 (hypothetical protein)
- DDB_G0284219 (hypothetical protein)
- gskA (GSK family protein kinase)
